# hypogonadotropic hypogonadism 14 with or without anosmia

Organism: Homo sapiens
Source: GenCC gene-disease validity submissions

Genes (1):
- WDR11 (WD repeat domain 11): moderate (autosomal dominant, Ambry Genetics); limited (autosomal dominant, Illumina) PMID:20887964 PMID:25064402; strong (autosomal dominant, Labcorp Genetics (formerly Invitae)) PMID:20887964 PMID:27899157; strong (autosomal dominant, PanelApp Australia) PMID:34413497

Identifier: MONDO:0013926
